Organism: Homo sapiens
Source: ENCORI (starBase), predicted sites supported by Argonaute CLIP-seq

Targets (578):
ABCA1, AC008575.1, AC068831.6, AC118553.2, ACBD5, ACVR2A, ACVR2B, ADAM12, ADD3, ADRB1, AEBP2, AFAP1, AGPAT5, AKAP9, AKT3, AL121594.1, AL135905.2, ALDOC, ALX4, AMER1, ANKRD13C, ANKRD17, ANKRD52, ANO6, AP3B1,
API5, APLP2, ARF3, ARHGAP18, ARHGEF12, ARHGEF2, ARL15, ARL4C, ARRDC4, ASAP2, ASNS, ASPA, ATAD1, ATP1B1, ATP2C1, ATP5PB, ATP6V1A, ATP8B2, ATRX, AVPI1, BACH1, BAG4, BBX, BCAP29, BCAR3,
BCAT1, BCL2L13, BCOR, BEND7, BMP2K, BRD8, BRWD3, BZW1, C1orf21, C6orf62, C9orf40, CAD, CALCRL, CALD1, CALU, CARD8, CBL, CC2D1B, CCDC88A, CCND3, CCSER2, CD151, CD2AP, CD44, CD80,
CDC14A, CDC42SE1, CDH11, CDK17, CDK5R1, CDS2, CELF1, CELSR2, CEP55, CEP85L, CETN3, CFL2, CHD7, CHKA, CHL1, CHP1, CITED2, CLASP2, CLCN3, CLDND1, CLN6, CMIP, CNEP1R1, CNOT1, CNOT7,
COL4A5, COLGALT1, COPS2, CPD, CPEB4, CPNE3, CREBL2, CREBRF, CREBZF, CRIM1, CRY2, CSNK1A1, CSNK1G1, CSNK2A1, CSRP2, CTTNBP2NL, CUX1, CXADR, CXXC5, CYB5R4, CYRIB, DARS1, DCBLD2, DCLK1, DCP2,
DCTN4, DDI2, DDIT4, DELE1, DEPDC1, DEPDC1B, DIMT1, DKK3, DLG3, DLX2, DNAAF9, DNAJB9, DNMT3A, DOCK3, DOCK6, DOLPP1, DPF3, DSCC1, DUS4L-BCAP29, DUSP5, E2F7, ECHDC1, EDA, EDEM1, EDEM3,
EEF2K, EFCAB14, EGR1, EIF2A, EIF3M, EIF4A2, ELAVL2, ELMOD1, EMC1, EMCN, EML4, ENOX2, EPAS1, ERO1A, ESYT1, ETNK1, F11R, FAM199X, FAM241A, FBXL4, FBXL5, FBXO45, FBXW11, FDX1, FER,
FGF2, FILIP1, FKBP14, FLRT3, FLT1, FLVCR1, FN1, FOS, FOXQ1, FRY, FUBP1, FXR1, G3BP2, GALNT7, GAN, GFOD1, GFPT2, GGA3, GLYR1, GMCL1, GNA12, GNAS, GOLGA4, GOLGA8A, GOLGA8B,
GOLGB1, GOLIM4, GOPC, GPAT3, GPBP1L1, GTF2A1, GULP1, HADHB, HAT1, HDIP1, HERC1, HIPK3, HOXA9, HP1BP3, HSDL1, HVCN1, IFFO2, IKZF2, INO80D, ITGA1, ITGA3, ITGA8, ITGB8, ITPK1, ITPRID2,
ITPRIP, ITSN1, JAG1, JAM3, KCMF1, KCTD12, KDM1B, KDM3A, KDM5A, KDM6A, KIAA0319L, KIAA1549, KIDINS220, KIF3A, KIF5B, KLHL3, KLHL6, KMT2A, KMT2D, KMT2E, KPNA6, KRR1, KTN1, LBR, LCOR,
LEPROTL1, LGI1, LGMN, LIN54, LIN7C, LMAN2, LMBRD1, LMO3, LONRF3, LOX, LPGAT1, LRATD2, LRP10, LRP12, LRRC17, LRRC58, LSM8, LUC7L3, LYPLA1, LZTS3, MAGT1, MAP2K4, MAP3K1, MAP3K4, MAPK11,
MAPK8, MAPRE1, MBD2, MBNL1, MBTD1, MCFD2, MDH2, MECP2, MEF2A, MESD, MKRN1, MLLT6, MPHOSPH6, MRPS16, MSI2, MTF2, MTHFD2, MYSM1, NAA25, NABP1, NACC1, NACC2, NCOA1, NCOA4, NDRG1,
NDUFS1, NECAB1, NECTIN2, NEDD4, NFAT5, NFIA, NFIB, NHLRC2, NID2, NLK, NOTCH2, NPTX1, NR1D2, NR3C1, NR6A1, NRBP2, NRP2, NT5DC3, NTN4, NUFIP2, NUMB, NUP155, NUTF2, ORMDL1, OSBPL8,
OTUD6B, OXSR1, PABIR2, PAK4, PANK3, PAPSS2, PAQR3, PAWR, PCBP4, PCDH17, PCF11, PCGF5, PDCD7, PDE7A, PDE8A, PDLIM5, PDP2, PDS5B, PEG10, PEMT, PGAP2, PGK1, PGM3, PGRMC2, PHF20L1,
PHF6, PHLPP2, PHYHIPL, PI4K2B, PIGB, PIK3CB, PIK3R1, PKM, PLAG1, PLEKHH1, PLXNA2, PNRC1, POLR2G, PON2, POU2F1, PPHLN1, PPM1L, PPP1R12A, PPP2R2A, PPP3R1, PPP4C, PPP4R2, PRC1, PROX1, PRPF40A,
PSMA6, PSMB2, PSMD12, PTAR1, PTCH1, PTP4A1, PTPN3, PTPN4, PTPRF, PTPRG, PTPRU, QKI, RAB6A, RABEP1, RABGGTB, RALGAPB, RAP2A, RAP2B, RAPH1, RASSF3, RBL2, RBM20, RBM25, RBM47, RC3H2,
RCAN3, RFX7, RHOG, RHOT1, RNASE1, RNF111, RNF125, RNF14, RNF141, RNF19A, RNF216, RNGTT, ROCK2, RORA, RORB, RPS6KA3, RREB1, RUNX1, RYR2, SASS6, SBNO1, SC5D, SCAF11, SCD, SCP2,
SEMA3A, SEMA3C, SEPTIN3, SERPINE2, SESN3, SETD5, SIK2, SIKE1, SINHCAF, SIPA1L3, SLC20A1, SLC20A2, SLC24A2, SLC35C1, SLC35D1, SLC35H1, SLC38A1, SLC39A10, SLC4A7, SLC6A8, SLC71A1, SLC7A1, SLC7A11, SLC7A6, SLC9A2,
SLMAP, SMAD5, SMARCD1, SMG7, SMOC1, SNN, SNX16, SON, SOS2, SOWAHC, SOX5, SP1, SP6, SPCS3, SPRED1, SPTLC2, SRD5A3, SRL, SRP19, SRPK1, SRSF11, STARD4, STARD7, STAU1, STC2,
STIM2, STIMATE, STK11, STMN1, SUMO3, SUZ12, SYNJ1, SYPL1, TAB2, TACC1, TAF7, TANC1, TAOK1, TBC1D14, TBC1D4, TEAD1, TES, TFAM, TGFBR3, TGIF1, TGIF2, THBS1, THRB, TMED5, TMEM106B,
TMEM161B, TMEM170A, TMEM185B, TMEM248, TMEM33, TMEM87A, TMOD2, TMSB4X, TNFRSF10D, TOP1, TP53INP1, TPCN1, TRA2B, TRIM24, TRIM33, TRIM4, TRIM71, TSPAN14, TSPAN3, TSR1, TTC14, TULP4, TWSG1, TXLNG, TXNIP,
U2SURP, UBE2H, UBE2W, UBQLN1, UCK2, UFM1, UGCG, UMPS, UNC13C, UNKL, USP10, USP25, USP6NL, UXS1, VAMP3, VANGL1, VLDLR, VPS13B, VPS33A, WAPL, WDR7, WDTC1, WHAMM, WNK1, WSB1,
WSB2, WWC1, XBP1, XYLB, YAP1, YWHAE, YWHAG, YWHAZ, ZBTB10, ZBTB18, ZBTB20, ZBTB4, ZBTB6, ZC3H6, ZCCHC17, ZDHHC21, ZFYVE21, ZHX1, ZKSCAN1, ZMYM2, ZNF106, ZNF217, ZNF567, ZNF592, ZNF703,
ZNF710, ZNF81, ZNHIT6

microRNA: hsa-miR-3129-5p
